Organism: Homo sapiens
Source: Harmonizome dataset Achilles Cell Line Gene Essentiality Profiles
Set type: cell line
Association: gene-cell line associations by sensitivity of cell line to gene knockdown
Measurement: relative cell proliferation

Increased fitness (148):
AMELX, PRSS12, F9, ARPC5, DNTT, ADAMTS10, SLC28A1, CRYBB1, SRD5A1, ELF5, HSF1, MORF4L1, USP18, KYNU, CALML5, CARD14, SLC7A5, OR1E1, MPO, VN1R1, ADA2, ZNF324, MTMR1, FHIT, RNF112,
SLC4A2, HCN3, KIT, SPPL2A, PSTPIP2, ANXA1, EPCAM, LZIC, TIMM50, PIN1, LY75-CD302, TMEM234, GTF2I, NR1H3, OR2S2, MAP3K15, FBXO17, SETBP1, CIB2, TAS2R38, OR7A5, NR3C1, CETN3, GLP1R, SLC71A2,
HS6ST3, SLC26A2, ARHGAP20, PAQR4, AKAP14, SOX14, SULT2A1, RNF19B, TRIML1, MAP6, CTU1, DDX60, GIMAP4, REEP6, NCS1, PNLIP, POLR1C, ADAM23, CTDSP1, AANAT, SLC10A5, NME3, HNRNPR, KCNJ4, IL7R,
GDF10, INHBB, ST6GALNAC6, PDCD1LG2, C8G, P2RX4, PLSCR3, ACTN4, THNSL1, EPB41L1, LRSAM1, SLC22A7, IGFBP4, CEBPZ, SEMA3D, SGIP1, KRTAP5-2, U2AF2, RBM10, CNNM1, KLK8, NTF3, AGTRAP, AP1G1, BDH2,
ENTPD5, IL26, DEFA3, OR2AK2, HOXD13, OR3A3, FBXO21, CAPN5, ZNF514, CCL7, EXOSC2, GPR143, ICMT, CXCL1, CYP8B1, CASR, KRT18, MUL1, PCDHGC3, WDR90, ELOB, PHF6, PDHB, HOXB8, SCGB1A1,
SLK, UBE3A, PGAM1, POMC, ANAPC2, MAPK4, PLXNA4, UBL7, H4C13, EBP, LCK, GRAP2, MDFI, CIRSR, ASPH, PCDHGB1, HSD11B1L, DPP6, PREPL, PNPLA5, GNAL, ZNF513, PRKAA1

Decreased fitness (237):
ARID3A, ITGA3, RTF1, TNFSF12, WDR44, UFC1, TRAPPC8, UBE2F-SCLY, SUMO2, TMF1, NSF, FAM13A, CLK3, VPS13D, KLF5, ZFP37, MED19, ARID1B, LIMS1, DCTN1, KDM2A, MDM2, THBS3, PAK1IP1, SAE1,
FBXW7, ARF1, EXOSC8, ST6GALNAC2, TGIF1, CD36, ALX4, LTK, BATF2, TPK1, DIDO1, PDAP1, EIF3J, HS6ST1, XPNPEP3, AP2M1, IGLL1, DUS1L, MAPK1, YME1L1, ANAPC16, SIN3A, COPA, TRIM63, PHF3,
ZNF738, DNM1L, CDK2, GAK, ZNF805, KLF6, DDX3X, SSB, UBE2I, DDX46, SPRED2, MCM2, TSC22D2, ZNF83, SLC35B1, FOXS1, CDAN1, EGLN1, STAMBPL1, ZNF253, CHEK1, CTSG, TOPBP1, VPS11, ZNF417,
CDK9, BMP3, C1orf87, ARPC4, ISY1, CXCR3, SNRPF, ARPC4-TTLL3, SYNJ2, TNFSF12-TNFSF13, MICAL3, BUB1B, NEFL, TCF7, PLOD2, EXOSC9, IL22, NIT1, ZNF320, NCAPD2, SOX7, PIK3R2, UPF1, TAF10, PAK5,
SLC9A2, MAP3K4, ADSS2, NLN, SSRP1, BRD1, DDB1, CDC34, BAG6, CCNDBP1, EIF5A, POLB, ADGRF1, RHOT2, KHDRBS1, LIN52, DDX6, TUBB4B, GRHL2, PPIL4, CD151, TIRAP, AFF4, CAP1, MED9,
CHD6, ISX, PIK3CA, PRKACG, HNRNPA2B1, NAT8B, EXOSC1, WFDC5, SYT15, RASSF2, MPPED1, PDE6C, CDC5L, BMP6, ATP2A2, ACOT4, OR10J1, SMC2, HES4, ZNF813, JOSD1, MYO3B, H1-10, ERH, STON1,
FIP1L1, PHACTR4, PRSS2, LEO1, MTCH2, ASMTL, ZNF140, EIF2B3, TRAF3, POLR2A, KDM1A, HNF1B, STEAP3, GAPDH, SYT13, RPS17, FBXO3, NUDT9, IMMP1L, IRX5, EIF5AL1, C4BPB, STX12, PSMC2, MMP21,
DLST, ELMO2, MOS, ZNF143, NDUFV1, EHMT1, HGS, GCH1, MAX, RRN3, CTSA, PPTC7, ONECUT2, PQBP1, CD300C, USP54, CDKL4, OIP5, COPE, P2RY13, POLA2, TSC2, TRAFD1, TSTD2, MAD2L1,
IFNAR1, GPS1, GRB2, TRPM1, MED14, ABCB11, IL10RB, QARS, PRPF8, AHCYL1, PPP4C, RPA3, TAS2R4, THOC7, NECAB2, GPX6, OPA3, TSHZ2, RRAGC, PSMC1, TNPO2, BRCA1, HAUS1, DDOST, CSE1L,
SNAPC1, NAT10, RBX1, NMNAT1, ENPP2, ADAM29, CBX7, TERF1, BCL2L1, EIF2B1, KRT13, RAPGEF1

Gene set: OVISE
Human ovarian carcinoma cell line from clear cell adenocarcinoma. (BRENDA Tissue and Enzyme Source Ontology, BTO_0003498)
